Organism: Homo sapiens
Source: DISEASES (Jensen lab), knowledge channel; confidence from 1 to 5

Genes annotated directly: confidence 5, MedlinePlus (5):
- MTHFR (methylenetetrahydrofolate reductase)
- CBS (cystathionine beta-synthase)
- MTR (5-methyltetrahydrofolate-homocysteine methyltransferase)
- MTRR (5-methyltetrahydrofolate-homocysteine methyltransferase reductase)
- MMADHC (metabolism of cobalamin associated D)

Term: homocystinuria
An amino acid metabolic disorder that involves an accumulation of homocysteine in the serum and an increased excretion of homocysteine in the urine.
Identifier: DOID:9263
Synonyms: CBS Deficiencies; CBS Deficiency; CBS-RELATED CONDITION; CLASSIC HOMOCYSTINURIA; Cystathionine Beta Synthase Deficiency; Cystathionine beta Synthase Deficiency Disease
Parent terms: is a connective tissue disease; is a Metabolic Brain Diseases, Inborn; is a amino acid metabolic disorder; is a hyperhomocysteinemia
